Organism: Canis lupus familiaris
Source: miRDB v6.0
Method: targets predicted by MirTarget, scored from 50 to 100; a score above 80 is most likely real

Predicted targets, score 80 to 90 (40):
- ARL17A (ADP ribosylation factor like GTPase 17A)
- ARPP21 (cAMP regulated phosphoprotein 21)
- ARRDC4 (arrestin domain containing 4)
- C32H4orf17 (chromosome 32 C4orf17 homolog)
- CARD11 (caspase recruitment domain family member 11)
- CNDP1 (carnosine dipeptidase 1)
- CNOT7 (CCR4-NOT transcription complex subunit 7)
- COL6A6 (collagen type VI alpha 6 chain)
- COPS4 (COP9 signalosome subunit 4)
- DOCK4 (dedicator of cytokinesis 4)
- EID3 (EP300 interacting inhibitor of differentiation 3)
- EIF2B2 (eukaryotic translation initiation factor 2B subunit beta)
- EIF3A (eukaryotic translation initiation factor 3 subunit A)
- FRMD6 (FERM domain containing 6)
- GLT6D1 (glycosyltransferase 6 domain containing 1)
- GTF3C4 (general transcription factor IIIC subunit 4)
- IRAG1 (inositol 1,4,5-triphosphate receptor associated 1)
- ISCA1 (iron-sulfur cluster assembly 1)
- KCNG3 (potassium voltage-gated channel modifier subfamily G member 3)
- KCNJ4 (potassium inwardly rectifying channel subfamily J member 4)
- KNOP1 (lysine rich nucleolar protein 1)
- LOC102155480 (uncharacterized LOC102155480)
- LRRC19 (leucine rich repeat containing 19)
- LZTS3 (leucine zipper tumor suppressor family member 3)
- MIDN (midnolin)
- PTCHD4 (patched domain containing 4)
- PURA (purine rich element binding protein A)
- RAB3GAP1 (RAB3 GTPase activating protein catalytic subunit 1)
- RABGAP1L (RAB GTPase activating protein 1 like)
- RIF1 (replication timing regulatory factor 1)
- SH2B1 (SH2B adaptor protein 1)
- SOWAHA (sosondowah ankyrin repeat domain family member A)
- STT3B (STT3 oligosaccharyltransferase complex catalytic subunit B)
- TAF8 (TATA-box binding protein associated factor 8)
- TANC2 (tetratricopeptide repeat, ankyrin repeat and coiled-coil containing 2)
- TBC1D30 (TBC1 domain family member 30)
- TMEM154 (transmembrane protein 154)
- UBR1 (ubiquitin protein ligase E3 component n-recognin 1)
- WDR76 (WD repeat domain 76)
- ZNF827 (zinc finger protein 827)

Predicted targets, score 90 to 100 (14):
BCL7B, BEST2, CRISP2, HOXC10, IZUMO3, LOC102157134, LOC479761, MAP3K1, MLLT3, MTMR4, PPP2R2A, SGIP1, TERF1, UQCC1

Transcript models since retired from RefSeq, score 80 or more (123):
XM_005617273 XM_005617274 XM_005617401 XM_005617402 XM_005619450 XM_005620197 XM_005621141 XM_005621372 XM_005621374 XM_005622962 XM_005623396 XM_005624150 XM_005624234 XM_005624236 XM_005624237 XM_005624238 XM_005624734 XM_005625193 XM_005625601 XM_005625602 XM_005625880 XM_005626107 XM_005626427 XM_005628215 XM_005628218
XM_005628337 XM_005628338 XM_005628664 XM_005628665 XM_005628666 XM_005628701 XM_005628738 XM_005628857 XM_005628961 XM_005628962 XM_005629109 XM_005632828 XM_005633302 XM_005633413 XM_005635626 XM_005640326 XM_005641556 XM_005641777 XM_014107230 XM_014107231 XM_014109463 XM_014110403 XM_014110694 XM_014110695 XM_014110696
XM_014110697 XM_014110698 XM_014110699 XM_014110700 XM_014110701 XM_014110702 XM_014111320 XM_014111321 XM_014111322 XM_014111323 XM_014111324 XM_014111822 XM_014111823 XM_014111824 XM_014111825 XM_014111826 XM_014113687 XM_014113688 XM_014113689 XM_014113690 XM_014113691 XM_014113692 XM_014113695 XM_014113698 XM_014114312
XM_014114314 XM_014114316 XM_014114317 XM_014114324 XM_014114780 XM_014115176 XM_014116396 XM_014116950 XM_014117211 XM_014117249 XM_014117250 XM_014117255 XM_014117666 XM_014117667 XM_014118506 XM_014118507 XM_014118814 XM_014118815 XM_014118816 XM_014118817 XM_014118818 XM_014118819 XM_014119063 XM_014119064 XM_014119065
XM_014119521 XM_014121519 XM_014121520 XM_014122566 XM_014122567 XM_014122761 XM_014122762 XM_014122764 XM_014122765 XM_014122767 XM_014122768 XM_536889 XM_537211 XM_538165 XM_538268 XM_542300 XM_547907 XM_843128 XM_843591 XM_845104 XM_845144 XM_846292 XM_848537

microRNA: cfa-miR-136
